Compound: Salirasib
Species: Homo sapiens
Database: DSigDB
Evidence: ChEMBL activity

Targets (4):
- BLM (BLM RecQ like helicase): Potency 31622.8 nM
- MPHOSPH8 (M-phase phosphoprotein 8): Potency 56234.1 nM
- CYP1A2 (cytochrome P450 family 1 subfamily A member 2): AC50 12589.2 nM
- GMNN (geminin DNA replication inhibitor): Potency 11220.2 nM
